Organism: Canis lupus familiaris
Source: Gene Ontology annotations
Aspect: biological process
Evidence codes: IEA electronic annotation

Genes annotated directly (3):
- EZR (ezrin): involved in, IEA
- PLS1 (plastin 1): involved in, IEA
- VIL1 (villin 1): involved in, IEA

GO term: intestinal D-glucose absorption
Uptake of D-glucose into the blood by absorption from the small intestine.
Identifier: GO:0001951
Parent terms: is a intestinal hexose absorption
